Organism: Mus musculus
Source: miEAA, miRPathDB GO Biological process mature

microRNAs (6):
mmu-miR-3078-5p mmu-miR-344-3p mmu-miR-337-3p mmu-miR-3086-3p mmu-miR-207 mmu-miR-344c-3p

microRNA set: protein acetylation
